ZNF662 (zinc finger protein 662)
Homo sapiens, ChEA3 tissue library, heart

Content: genes co-expressed with the factor in samples of this tissue

Co-expressed genes (300):
ZNF559, ZNF233, ZFP3, CLK4, SOS2, TRMT9B, ANK2, STK33, UBR1, GTPBP10, C3orf70, MAP4K3, ZMYM6, TDRD3, ZFAND4, HEATR5B, ARHGAP15, DPY19L2, DNAAF9, ATE1, PIK3R1, AKAP6, VPS36, ALS2, ZNF248,
PPARGC1A, TMEM131L, ZNF780B, FCHSD2, CREB5, PHLDB2, ABCC9, IFT172, SORBS2, TBC1D4, ENPEP, NUBPL, EBF2, PTPN21, CNKSR3, ZSCAN30, ZNF562, GLP1R, AGO4, FRY, DLG2, FSD1L, ARPIN, SGIP1, LAMA3,
FGF1, PEG3, SPEF2, MFN1, N4BP2L2, DCLK2, SFMBT2, SYTL2, LDLRAD4, KATNAL1, MPP7, ZNF234, TARS3, ABHD18, SETDB2, PDE7A, NRIP2, GARNL3, MTUS1, ZNF585B, UBR3, VPS45, ZNF568, DDX60, MROH7,
CAVIN4, PCM1, SFMBT1, MYOM1, ANKAR, RFTN2, HEMK2, STARD8, UBR2, TUBE1, DPY19L2P1, KLHDC1, MAPDA, ABCA5, CEP112, PCGF5, NR2C2, RIC8B, BIVM, STRN, SYCP2, AMPH, KALRN, LIMCH1, LPP,
ZNF333, IL15, PPP1R12B, KLF12, LYRM7, USP28, PTGR2, LNPEP, RABEP1, CEP44, PAM, NLRC3, RNF144A, B3GALNT1, SMARCA2, CEP43, NR3C2, SCAPER, ZEB2, RALGPS1, STOX2, MEF2A, ZFP14, ZNF41, BRD10,
TUT4, PTPRM, MITF, DNAJC24, ZNF704, CLGN, ZMYND11, STRN3, VPS8, TCEANC, KRABD2, CLEC2D, RAD51C, ITGA9, QNG1, LATS1, ZNF235, PCBD2, ZNF25, DECR1, SYNE2, ZNF224, ZC3H11D, DDX60L, GAS2,
DRC3, EXOG, QKI, ADGRB3, ZNF283, ZNF250, CACNA1C, TTC21B, CARD8, TBC1D8, PTPN20, MAPRE2, DDHD2, ZNF782, HCFC2, GFM1, ZNF700, ATP8A1, ARHGEF12, RNPC3, RGS6, HYKK, DYRK1A, PTCD3, JAK2,
NIBAN1, EBF1, PLXNC1, ZNF407, THSD4, PPP1R9A, RNASEH2B, TRMT2B, SLC25A16, KTN1, USP16, SENP7, ADAM23, RAPGEF2, NFIA, ZNF300P1, PPP2R5C, CNTRL, SPG11, ZNF181, DRC8, RNF115, FSD2, AFAP1L1, TSPAN12,
LCLAT1, CDKL5, ZNF844, SGCB, ZNF17, COL24A1, ASH1L, PRKAR1A, NAPG, PAIP2B, SLC25A12, RCBTB2, NCKAP5, PARP6, DGKH, INPP4B, B3GLCT, PIP5K1B, FASTKD1, TRPM7, ZNF431, RAPGEF5, UBN2, ICA1L, NEMP2,
GPHN, NUDT6, MFSD6, NHLRC2, TNNI3K, PDE8A, KAT2B, ZNF418, SLC27A6, VWA8, RCOR3, ESR1, SZT2, CPEB3, USP25, ZNF577, DGLUCY, ZNF99, LIX1L, TSPYL5, SLC2A5, PPP3CB, GAB3, MYO9A, ESRRG,
BMPR2, LRRC34, PLEKHG1, SLC25A27, FBXW7, DCAF6, CYB5R5, SCAF11, PAN3, HSDL2, ZNF37A, CBR4, PDLIM5, COL15A1, NFIB, ZNF461, ENPP4, PPP1CB, LNX2, ADGRL3, PLEKHA1, MKLN1, SLC30A9, EBF3, CASQ2,
PTGR3, LRRFIP1, RUFY2, PER3, WDR31, RASAL2, ARMC2, HECW2, CAMK2D, HERC6, ZYG11B, CCSER2, C6orf163, APOL4, PXMP4, PRKN, GSAP, AF186192.5, UBA3, PLD1, LIN7A, ZNF736, TMEM170B, MTM1, COL21A1
